# cxcr5

Organism: Homo sapiens
Source: Harmonizome dataset GeneRIF Biological Term Annotations
Set type: biological term
Association: gene-biological term associations from literature-supported statements describing functions of genes
Measurement: association by literature curation

chemokine (C-X-C motif) receptor 5. This gene encodes a multi-pass membrane protein that belongs to the CXC chemokine receptor family. It is expressed in mature B-cells and Burkitt's lymphoma. This cytokine receptor binds to B-lymphocyte chemoattractant (BLC), and is involved in B-cell migration into B-cell follicles of spleen and Peyer patches. Alternatively spliced transcript variants encoding different isoforms have been described for this gene. [provided by RefSeq, Aug 2011] (NCBI Entrez Gene Database, 643)

Genes (19):
CXCL13, PDCD1, CCR5, PHLDB1, IL10, CD4, DDX6, CCR2, SAG, CXCR3, RBP3, PEG10, IL21, CXCR5, CXCL8, GPR183, SELL, IL4, CCR7
